Disease: Joubert syndrome 23
Species: Homo sapiens
Database: Rat Genome Database disease ontology annotations
Description: A Joubert syndrome characterized by delayed development, abnormal eye movements, and abnormal breathing pattern, and molar tooth sign on brain MRI that has material basis in homozygous or compound heterozygous mutation in the KIAA0586 gene on chromosome 14q23.
Identifier: DOID:0110992
Synonyms: JBTS23
Parent terms: is a Joubert syndrome
Evidence codes: IAGP association of genotype and phenotype

Genes annotated directly (1):
- KIAA0586 (KIAA0586): IAGP from ClinVar; IAGP from OMIM; IAGP from ClinVar PMID:16199547; 7 more
